Organism: Drosophila melanogaster
Source: FlyBase phenotype annotations (phenotypic class, or the anatomical structure affected)

Genes whose perturbation gives this phenotype (5):
- Gfrl (Glial cell line-derived neurotrophic family receptor-like): Gfrl<del> (embryonic stage) PMID:29361562
- l(3)01728 (lethal (3) 01728): l(3)01728<01728> PMID:9205135
- Ret (Ret oncogene): Ret<LM1> (embryonic stage) PMID:29361562; Ret<LM2> (embryonic stage) PMID:29361562; Ret<LM3> (embryonic stage) PMID:29361562
- pros (prospero): pros<10419> PMID:9205135
- Pink1 (PTEN-induced putative kinase 1): Pink1<5> (embryonic stage) PMID:29361562

Phenotype: paraesophageal ganglion
Small ganglion of the embryonic/larval stomatogastric nervous system located on the right hand side of the larva, between the two brain hemispheres, behind the supraesophageal commissure. It is elongated, less compact than the hypoesophageal ganglion and occupies a more ventral position, closely attached to the esophageal wall. It contains 10-12 neurons.
Identifier: FBbt:00002635
Synonyms: EG; esophageal ganglion; esophageal ganglion 1; paraoesophageal ganglion
Parent terms: is a ganglion; is a anterior ectoderm derivative; part of embryonic/larval stomatogastric nervous system
